Coffin-Siris syndrome 7
Homo sapiens, GenCC gene-disease validity submissions

Identifier: MONDO:0054831

Genes (1):
- DPF2 (double PHD fingers 2): moderate (autosomal dominant, Ambry Genetics); strong (autosomal dominant, Illumina) PMID:19344873 PMID:29429572; strong (autosomal dominant, Labcorp Genetics (formerly Invitae)) PMID:29429572; strong (autosomal dominant, G2P) PMID:29429572 PMID:35607970; 1 more
